'de novo' AMP biosynthetic process
Schizosaccharomyces pombe, Gene Ontology annotations

The chemical reactions and pathways resulting in the formation of adenosine monophosphate (AMP) from inosine 5'-monophosphate (IMP).

Identifier: GO:0044208
Parent terms: is a AMP biosynthetic process
Aspect: biological process
Evidence codes: IBA biological aspect of ancestor; IDA direct assay; IEA electronic annotation; IMP mutant phenotype

Genes annotated directly (2):
- ade8 (adenylosuccinate lyase Ade8): involved in, IDA PMID:8346915; IBA; IEA
- ade2 (adenylosuccinate synthetase Ade2): involved in, IMP PMID:1448066; IDA PMID:8346915; IBA; IEA
